CAMPTOTHECIN
Homo sapiens, Harmonizome dataset DGIdb Drug Targets 2026

A pyranoindolizinoquinoline that has formula C20H16N2O4. (Chemical Entities of Biological Interest Ontology, CHEBI_27656)

Link: https://dgidb.org/results?searchType=drug&searchTerms=CAMPTOTHECIN
Set type: drug
Association: protein-drug associations by data aggregation and curation
Measurement: association by data aggregation

Genes (35):
- HNRNPA1 (heterogeneous nuclear ribonucleoprotein A1)
- HUS1 (HUS1 checkpoint clamp component)
- TOP1 (DNA topoisomerase I)
- XRCC5 (X-ray repair cross complementing 5)
- DCK (deoxycytidine kinase)
- THBS1 (thrombospondin 1)
- COL18A1 (collagen type XVIII alpha 1 chain)
- MGMT (O-6-methylguanine-DNA methyltransferase)
- HBB (hemoglobin subunit beta)
- MAPK9 (mitogen-activated protein kinase 9)
- TGM2 (transglutaminase 2)
- GSTP1 (glutathione S-transferase pi 1)
- BIRC5 (baculoviral IAP repeat containing 5)
- BAX (BCL2 associated X, apoptosis regulator)
- CDK4 (cyclin dependent kinase 4)
- ATM (ATM serine/threonine kinase)
- WRN (WRN RecQ like helicase)
- THPO (thrombopoietin)
- BDNF (brain derived neurotrophic factor)
- TOP2A (DNA topoisomerase II alpha)
- PIK3CB (phosphatidylinositol-4,5-bisphosphate 3-kinase catalytic subunit beta)
- HIF1A (hypoxia inducible factor 1 subunit alpha)
- ABCB1 (ATP binding cassette subfamily B member 1)
- MTOR (mechanistic target of rapamycin kinase)
- PIK3CA (phosphatidylinositol-4,5-bisphosphate 3-kinase catalytic subunit alpha)
- ATXN2 (ataxin 2)
- ATAD5 (ATPase family AAA domain containing 5)
- TP53 (tumor protein p53)
- VDR (vitamin D receptor)
- HSD17B10 (hydroxysteroid 17-beta dehydrogenase 10)
- CYP2C19 (cytochrome P450 family 2 subfamily C member 19)
- CYP1A2 (cytochrome P450 family 1 subfamily A member 2)
- NFE2L2 (NFE2 like bZIP transcription factor 2)
- EHMT2 (euchromatic histone lysine methyltransferase 2)
- CYP3A4 (cytochrome P450 family 3 subfamily A member 4)
